# ZNF69 (zinc finger protein 69)

Organism: Homo sapiens
Source: ChEA3 tissue library, liver
Content: genes co-expressed with the factor in samples of this tissue

Co-expressed genes (300):
ZNF846, ZFP30, MARVELD2, PPIB, ZNF396, CACNA1D, CHURC1-FNTB, RP11-286N22.8, RP11-762I7.5, ATG10, TMEM59, NDUFV2, MAPKAPK5, ZNF226, TOP6BL, MTIF3, PTS, PRRG2, CTD-2369P2.10, ZNF567, ZNF223, ZNF250, COX7A2, NKAP, CTD-2583A14.10,
CCNC, SPAG7, ZNF823, ARPC4-TTLL3, ZNF2, MARVELD3, FAM221A, PRKN, LIPT2, HUS1, RSPRY1, HDAC8, ZNF606, ZNF419, AC002985.3, MAP4K3, PARD6B, ZNF221, CXADR, SLC25A33, INMT-MINDY4, AC008074.1, ZNF440, LYG1, ICA1,
ZNF793, RASEF, SH2D3A, COP1, MISO1, C9orf43, ZNF426, SLC25A3, NUDT6, CTPS2, ZNF20, ZNF738, DSCAML1, ALG11, ZNF383, EIF1P7, ZNF200, TPM3P9, RP11-507K12.1, P2RX4, CATSPER3, ZNF737, SLC44A3, HOOK2, CES1P1,
FBXO16, B3GALT1, ZNF101, RP11-468E2.4, CTD-3105H18.14, PMF1-BGLAP, NME6, OCLN, COX18, PDE6B, ARHGAP8, RALGPS1, ZNF431, TBCK, ZNF254, ZNF506, ZNF765, THAP6, WDR25, ZNF154, MAGI3, ZNF253, ASTN2, DDX50P1, ZNF780A,
RAD51C, CCDC158, AVL9, ZNF283, WDR31, CSNK1A1P1, BAZ2B, SELENOS, ZNF347, ZNF626, CCDC141, FOXP2, CTC-260E6.2, CDS1, ZNF563, KIAA1958, EPB41L4A, LOC102724594, FBXO38, CDKL5, GTF2H2, DNASE1, RPS6P22, ZNF439, AC078974.2,
PLEKHJ1, MICAL2, MTA3, HEMK2, RP11-378N18.1, ZNF540, GCSHP4, AC096649.1, VAMP8, CAPRIN2, DEFB130A, MTCO3P46, RP11-1236K1.1, PCDHA9, IGKV3-25, RP4-562D20.2, USP9YP31, RP3-369A17.6, CREB3, SH2D6, OR4X1, SLC15A2, FSIP2, OR2J1, SWSAP1,
ZRANB3, IGLVIV-53, RP11-363E6.1, ZNF519P2, BCCIP, RP11-983G14.2, CD24, USP17L27, USP17L28, USP17L29, USP17L30, RP11-147B8.2, MRPL57P1, RP11-42I10.3, RP11-521F1.1, VN1R36P, RP11-421E17.4, RP11-453N3.7, FSAF1, CDH1, MRTFB, RP11-137D19.1, TBC1D7, WBP1LP11, AC009969.1,
MED13P1, TRBV17, MTND3P8, RP11-492L8.1, USP17L5, AC004386.3, AGPAT5P1, CDY20P, FAM197Y1P, GU182351.11, RCC2P2, RP11-408E5.8, RPL18AP17, USP9YP33, WI2-2221J1.1, RP1-90J20.10, AC093787.1, DEFB107A, ABC9-43961700F1.1, AC004866.1, AC005042.1, AC006133.3, AC006499.9, AC007322.5, AC008622.1,
AC008641.1, AC009121.1, LINC03052, AC010086.5, AC010154.2, AC010518.3, AC011380.1, AC012363.1, AC015818.6, AC016734.1, AC018902.1, AC022210.1, AC023274.4, AC026449.1, AC027124.3, AC055866.1, AC063956.1, AC063956.2, AC069157.1, AC069499.1, AC073130.2, AC091304.1, AC098784.1, AC104581.1, AC105009.1,
AC107399.1, AC126407.1, AC137675.1, AF196972.10, AL049872.1, AL135842.1, AL138751.1, AL158839.1, AL162426.1, AL356135.1, AP001888.1, BPY2DP, CDY11P, CDY12P, CDY13P, CDY14P, CDY17P, CDY23P, CDY2B, CDY3P, CDY5P, CDY8P, CDY9P, CH17-184J24.2, CH17-184J24.3,
CH17-184J24.4, CH17-184J24.5, CH17-220P3.1, CH17-220P3.2, CH17-220P3.3, CH17-223I5.10, CH17-223I5.7, CHEK2P4, COTL1P2, CR759815.1, CR847794.1, CT476828.15, CT476828.7, CT476828.8, CTD-2031P19.4, CTD-2526L21.2, CTD-3093M3.1, CTD-3216D2.4, DASS-23B5.2, DASS-397D15.5, DEFB108A, DEFB114, DLGAP5P1, DNAJC19P2, DNAJC19P3,
DUX4L1, DUX4L2, DUX4L21, DUX4L3, DUX4L5, DUX4L6, FABP5P13, FAM90A22, FCF1P9, GU182339.6, GU182343.5, GU182353.5, GU182354.3, GU182354.5, GU182355.5, GU182358.3, HCG19P, HLA-N, HSFY6P, HSFY7P, HSFY8P, IGHD1-1, IGHD1-14, IGHD1-20, IGHD1-26
